Organism: Homo sapiens
Source: Gene Ontology annotations
Aspect: biological process
Evidence codes: IEA electronic annotation; IEP expression pattern; ISS sequence or structural similarity

Genes annotated directly (4):
- TACSTD2 (tumor associated calcium signal transducer 2): involved in, IEA
- HES1 (hes family bHLH transcription factor 1): involved in, IEA
- WNT11 (Wnt family member 11): involved in, IEP PMID:9757009
- PAX8 (paired box 8): involved in, ISS; IEA

Further genes annotated to more specific terms (27):
- BMP2 (bone morphogenetic protein 2)
- BMP4 (bone morphogenetic protein 4)
- CITED1 (Cbp/p300 interacting transactivator with ED-rich tail 1)
- FGF1 (fibroblast growth factor 1)
- FGF2 (fibroblast growth factor 2)
- FOXD1 (forkhead box D1)
- GATA3 (GATA binding protein 3)
- GDNF (glial cell derived neurotrophic factor)
- GREM1 (gremlin 1, DAN family BMP antagonist)
- HOXA11 (homeobox A11)
- HOXD11 (homeobox D11)
- HS3ST3A1 (heparan sulfate-glucosamine 3-sulfotransferase 3A1)
- HS3ST3B1 (heparan sulfate-glucosamine 3-sulfotransferase 3B1)
- KIF26B (kinesin family member 26B)
- LHX1 (LIM homeobox 1)
- MYC (MYC proto-oncogene, bHLH transcription factor)
- NOG (noggin)
- NPNT (nephronectin)
- PAX2 (paired box 2)
- PKD2 (polycystin 2, transient receptor potential cation channel)
- SALL1 (spalt like transcription factor 1)
- SHH (sonic hedgehog signaling molecule)
- SIX1 (SIX homeobox 1)
- SOX9 (SRY-box transcription factor 9)
- TCF21 (transcription factor 21)
- TMEM59L (transmembrane protein 59 like)
- WT1 (WT1 transcription factor)

GO term: ureteric bud morphogenesis
The process in which the ureteric bud is generated and organized.
Identifier: GO:0060675
Parent terms: is a mesonephric tubule morphogenesis; part of ureteric bud development
Child terms with annotated genes: branching involved in ureteric bud morphogenesis (24); ureteric bud formation (4); ureteric bud elongation (3)
